Set: kidney failure
Species: Homo sapiens
Database: Harmonizome dataset GAD Gene-Disease Associations
Description: A kidney disease characterized by the failure of the kidneys to adequately filter waste products from the blood. (Human Disease Ontology, DOID_1074)
Set type: disease
Association: gene-disease associations curated from genetic association studies
Measurement: genetic association by data aggregation from genome-wide association and other genetic association studies

Genes (13):
ADD1, AGT, AGTR1, APOE, BDKRB2, HFE, HSPA8, IL10, IL2, IL4, IL6, SLCO1B3, TNF
